# ans

Organism: Homo sapiens
Source: Harmonizome dataset GeneRIF Biological Term Annotations
Set type: biological term
Association: gene-biological term associations from literature-supported statements describing functions of genes
Measurement: association by literature curation

Genes (14):
- BRCA1 (BRCA1 DNA repair associated)
- BRCA2 (BRCA2 DNA repair associated)
- C4A (complement C4A (Chido/Rodgers blood group))
- C4B (complement C4B (Chido/Rodgers blood group))
- COMT (catechol-O-methyltransferase)
- DHFR (dihydrofolate reductase)
- GJA1 (gap junction protein alpha 1)
- GNAS (GNAS complex locus)
- GNB3 (G protein subunit beta 3)
- LCN1 (lipocalin 1)
- MIR373 (microRNA 373)
- PHOX2B (paired like homeobox 2B)
- SLC6A4 (solute carrier family 6 member 4)
- TP53 (tumor protein p53)
